XFE progeroid syndrome
Danio rerio, Alliance of Genome Resources disease annotations

A progeroid syndrome that is characterized by aged bird-like facies, lack of subcutaneous fat, dwarfism, cachexia and microcephaly and that has material basis in homozygous mutation in the ERCC4 gene on chromosome 16p13.

Identifier: DOID:0060590
Synonyms: XFEPS; XPF-ERCC1 Progeroid Syndrome
Parent terms: is a xeroderma pigmentosum; is a autosomal recessive disease; is a progeroid syndrome; is a Cockayne syndrome
Evidence codes: IEA electronic annotation

Associated genes (2):
- ercc4 (ERCC excision repair 4, endonuclease catalytic subunit): implicated via orthology, IEA based on ERCC4 (Hsa)
- ercc1 (ERCC excision repair 1, endonuclease non-catalytic subunit): implicated via orthology, IEA based on Ercc1 (Mmu)
